Organism: Saccharomyces cerevisiae S288C
Source: Alliance of Genome Resources disease annotations
Evidence codes: IEA electronic annotation

Associated genes (1):
- RAD6 (E2 ubiquitin-conjugating protein RAD6): implicated via orthology, IEA based on UBE2A (Hsa)

Disease: syndromic X-linked intellectual disability Nascimento type
A syndromic X-linked intellectual disability characterized by intellectual disability with dysmorphic features, including large head, synophrys, prominent supraorbital ridges, almond-shaped and deep-set eyes, large ears, wide mouth, myxedematous appearance, hirsutism, abnormal hair whorls, micropenis, and onychodystrophy that has material basis in mutation in the UBE2A gene on chromosome Xq24.
Identifier: DOID:0060820
Synonyms: MRXS30; MRXSN; Nascimento form of syndromic X-linked intellectual developmental disorder; syndromic X-linked intellectual developmental disorder, Nascimento type; syndromic X-linked mental retardation 30; syndromic X-linked mental retardation, Nascimento type
Parent terms: is a syndromic X-linked intellectual disability
